Organism: Canis lupus familiaris
Source: Gene Ontology annotations
Aspect: molecular function
Evidence codes: IBA biological aspect of ancestor; IEA electronic annotation

Genes annotated directly (2):
- GSPT1 (G1 to S phase transition 1): enables, IBA; IEA
- GSPT2 (G1 to S phase transition 2): enables, IBA; IEA

Genes annotated directly: enables, IEA (5):
ETF1, MRPL58, MTRF1, MTRF1L, MTRFR

GO term: translation release factor activity
Involved in catalyzing the release of a nascent polypeptide chain from a ribosome.
Identifier: GO:0003747
Parent terms: is a translation termination factor activity
Child terms with annotated genes: translation release factor activity, codon specific (3); translation release factor activity, codon nonspecific (1)
